# ribonucleoprotein complex (GO:1990904)

Organism: Rattus norvegicus
Source: miEAA, GO Annotations indirect mature

microRNAs (19):
- rno-let-7a-5p
- rno-let-7b-5p
- rno-let-7c-5p
- rno-let-7d-3p
- rno-let-7i-5p
- rno-miR-129-5p
- rno-miR-138-5p
- rno-miR-144-3p
- rno-miR-17-5p
- rno-miR-185-5p
- rno-miR-187-3p
- rno-miR-223-3p
- rno-miR-320-3p
- rno-miR-378a-3p
- rno-miR-378a-5p
- rno-miR-382-5p
- rno-miR-450a-5p
- rno-miR-451-5p
- rno-miR-92a-3p
